Disease: Dent disease type 2
Species: Homo sapiens
Database: Orphanet rare diseases and associated genes
Description: A rare genetic renal tubular disease, characterized by manifestations of proximal tubule dysfunction with low-molecular-weight (LMW) proteinuria, hypercalciuria, nephrolithiasis, nephrocalcinosis, and progressive renal failure. Extra-renal involvement is frequent, but may be mild and not recognized.
Identifier: ORPHA:93623
Parent terms: is a Dent disease

Associated genes (1):
- OCRL (OCRL inositol polyphosphate-5-phosphatase): disease-causing germline mutation(s) (loss of function), PMID:22876375
